Organism: Homo sapiens
Source: Enrichr library Transcription Factor PPIs
Set type: proteins that physically interact with the named protein or belong to its complex

Genes (871):
AARS1, ABAT, ABCC5, ABCF1, ABL1, ACAA1, ACAD9, ACLY, ACO2, ACTA1, ACTB, ACTC1, ACTN1, ACTN4, ACTR2, ACTR3, AHNAK, AHR, AHRR, AIFM1, AKAP13, AKAP8, AKT1, AKT2, ALDH18A1,
ALDOA, ALDOC, ALKBH7, ANIB1, ANP32A, ANP32B, ANXA2, ANXA2P2, AP2M1, AP3D1, APEX1, APOD, AR, ARF1, ARFGAP2, ARG1, ARHGAP1, ARHGDIA, ARHGEF15, ARID5A, ARNT, ARPC4, ARSB, ASF1A, ASH2L,
ASNS, ASXL1, ATAD2, ATAD3A, ATAD3C, ATF1, ATIC, ATP1A1, ATP2A2, ATP2B1, ATP5F1B, ATP5PB, ATP9A, BAG1, BARD1, BAZ1B, BCAR1, BCAS2, BCL3, BCLAF1, BDNF, BLCAP, BLOC1S1, BRCA1, BRI3BP,
BTF3, BUD13, BZW1, CAD, CALM1, CALM2, CALM3, CAND1, CAPRIN1, CAPZB, CAV1, CCDC110, CCNC, CCND1, CCNH, CCNT1, CCT4, CCT7, CD47, CDC25B, CDC73, CDK1, CDK11B, CDK2, CDK5,
CDK7, CDK8, CDKN1A, CEBPA, CEBPB, CERS2, CFL1, CHD3, CHD4, CHD9, CHUK, CISH, CITED1, CLIC1, CLTC, CLTCL1, CNDP2, CNOT1, COPA, COPB1, COPS5, CREBBP, CRIPAK, CSE1L, CSNK1E,
CSNK2A1, CSNK2A2, CSNK2B, CTNNB1, CTSD, CTTN, CUEDC2, CUL3, CUL4B, DAGLB, DAP3, DBN1, DCHS1, DDB1, DDOST, DDX17, DDX18, DDX21, DDX27, DDX3X, DDX3Y, DDX5, DDX50, DDX54, DECR1,
DEK, DHRS7, DHX15, DHX29, DHX30, DHX9, DKC1, DNAH2, DNAJB11, DNM1L, DNTTIP2, DSG1, DSP, DTD1, DUT, DYNC1H1, ECPAS, EDF1, EEF1A1, EEF1A2, EEF1G, EEF2, EFTUD2, EGFR, EHMT2,
EIF3B, EIF3F, EIF3I, EIF4A1, EIF4G1, EIF4G3, ELOVL2, EMD, ENO1, EP300, EP400, EPB41L5, EPPK1, ERBB2, ESR2, ESRRA, ESYT1, ETFA, EWSR1, EXOSC10, EXOSC4, EZH2, EZR, FAF2, FAM120A,
FAM162A, FASN, FERMT2, FHL1, FHL2, FIS1, FKBP1A, FKBP4, FKBP5, FLII, FLNA, FLNB, FLNC, FMR1, FOS, FOXL2, FOXO1, FOXO3, FOXO4, FTSJ3, FUS, G3BP1, G3BP2, G6PD, GADD45A,
GADD45B, GADD45G, GAK, GANAB, GAPDH, GARS1, GCN1, GDF5, GLYR1, GNAI1, GNB1, GNB2, GNB4, GNL2, GNL3, GOLGA2, GOT1, GRB2, GRIP1, GSK3B, GSN, GTF2B, GTF2H1, GTF3C4, GTPBP4,
H1-5, H2AC7, H2AX, H2AZ2, H2BC3, H2BC6, H3-3A, H3C14, H4C16, HACD3, HADH, HADHA, HADHB, HAX1, HDAC1, HDAC2, HDAC3, HDAC4, HDAC5, HDAC7, HDAC9, HDHD5, HEBP2, HEXIM1, HIF1A,
HM13, HMGB1, HMGB2, HNF4A, HNRNPA0, HNRNPA1, HNRNPA1L2, HNRNPA2B1, HNRNPA3, HNRNPAB, HNRNPC, HNRNPD, HNRNPF, HNRNPK, HNRNPL, HNRNPM, HNRNPR, HNRNPU, HNRNPUL1, HPCAL1, HSP90AA1, HSP90AB1, HSP90B1, HSPA1B, HSPA1L,
HSPA4, HSPA5, HSPA8, HSPA9, HSPB1, HSPD1, HSPE1, HSPH1, HUWE1, HYOU1, IDH1, IDH2, IGF1R, IKBKE, IL25, ILF2, ILF3, IMMT, INA, ING1, INPP4B, INTS1, IPO7, IQGAP1, IRS1,
IRS2, ISL1, ITGB3BP, JUN, JUNB, JUND, JUP, KAT2A, KAT5, KAT6A, KDM1A, KDM4A, KDM4B, KDM4C, KDM5A, KHDRBS1, KIF1A, KLF5, KPNB1, KRT10, KRT15, KRT16, KRT18, KRT19, KRT6A,
KRT77, KRT8, KYNU, LACTB, LARP1, LARP4, LCK, LCOR, LDB1, LDHA, LEF1, LGALS7, LGALS7B, LMNA, LMNB1, LMO4, LRIF1, LRRC59, LUC7L3, LUZP2, LYAR, LYZ, MACROD1, MACROH2A1, MAP3K1,
MAPK1, MAPK14, MAPK3, MAPK8, MAPKAPK2, MARK2, MBD2, MCM5, MDH2, MDM2, MED1, MED10, MED12, MED13, MED14, MED16, MED17, MED20, MED21, MED23, MED24, MED25, MED30, MED4, MED6,
MED7, MEN1, MGMT, MIDEAS, MKI67, MKNK2, MMS19, MNAT1, MOGS, MPG, MRPS15, MRPS17, MRPS2, MRPS22, MRPS27, MRPS31, MRPS35, MRPS6, MRPS9, MSH2, MSH6, MT-CO2, MTA1, MTA2, MTA3,
MTCH2, MTDH, MTHFD1, MUC1, MVP, MYBBP1A, MYC, MYH10, MYH14, MYH9, MYL6, MYL6B, MYLK2, MYO1B, MYO1C, MYO1D, MYO6, MYOD1, NACA, NAT10, NCCRP1, NCOA1, NCOA2, NCOA3, NCOA4,
NCOA5, NCOA6, NCOA7, NCOR1, NCOR2, NDRG2, NEDD8, NFKB1, NHERF1, NIF3L1, NME1, NME2, NOP2, NOP56, NOP58, NPEPPS, NPM1, NPPA, NR0B1, NR0B2, NR1H4, NR1I2, NR2C1, NR2C2, NR2F1,
NR2F6, NRIP1, NSD1, NSDHL, NUCLEOLIN, NUMA1, NUP153, OPA1, OTUB1, OXSR1, P4HB, PABPC1, PABPC5, PAK1, PAK6, PARP1, PBXIP1, PCBP1, PCK2, PDIA3, PDIA4, PDLIM1, PELP1, PFKL, PFKP,
PFN1, PGAM5, PGC, PGK1, PGM2, PGR, PHB1, PHB2, PHGDH, PIAS1, PIAS2, PIAS3, PIK3CA, PIK3R1, PIK3R2, PIK3R3, PKLR, PLA2G7, PLCB3, PLEC, PNRC2, POF1B, POLR1B, POLR2A, POLR2D,
POP1, POR, POU2F1, POU2F2, POU4F1, POU4F2, PPARG, PPARGC1A, PPARGC1B, PPID, PPP1CA, PPP1CC, PPP2R2D, PPP5C, PRDM2, PRDX1, PRDX2, PRDX3, PRDX6, PRKACA, PRKAR2A, PRKCA, PRKCZ, PRKDC, PRMT1,
PRMT2, PRP4K, PRPF6, PRPF8, PRXL2A, PSIP1, PSMA5, PSMA7, PSMB2, PSMB9, PSMC1, PSMC5, PSMC6, PSMD1, PSMD2, PSMD6, PTBP1, PTCD3, PTEN, PTGES3, PTMA, PTPN1, PTPN6, PUS1, PYGB,
RAB10, RAB1A, RAB1B, RAB7A, RABGEF1, RAC3, RACK1, RAN, RAP1A, RAP2C, RARA, RBBP4, RBBP5, RBBP6, RBBP7, RBCK1, RBFOX2, RBM14, RBM23, RBM28, RBM39, RBMX, RCN2, RDX, REEP6,
RELA, REXO4, RFX4, RGS3, RLIM, RNF14, RNF4, RPL10, RPL10A, RPL11, RPL12, RPL13, RPL13A, RPL14, RPL15, RPL17, RPL18, RPL18A, RPL19, RPL21, RPL22, RPL23A, RPL24, RPL27A, RPL28,
RPL29, RPL3, RPL31, RPL36, RPL36A, RPL36AL, RPL37A, RPL4, RPL5, RPL6, RPL7, RPL7A, RPL8, RPL9, RPL9P8, RPLP0, RPLP0P6, RPN1, RPN2, RPS10, RPS11, RPS12, RPS13, RPS14, RPS15A,
RPS16, RPS17, RPS18, RPS19, RPS2, RPS20, RPS23, RPS24, RPS25, RPS26, RPS3, RPS3A, RPS4X, RPS6, RPS6KA1, RPS6KA2, RPS6KA3, RPS6KB1, RPS7, RPS8, RPS9, RPSA, RRP12, RRP1B, RRS1,
RSL1D1, RUVBL1, RUVBL2, RXRA, S100A7, S100A8, SAFB, SAFB2, SARS1, SCYL2, SEC11A, SEC22B, SEC23A, SEC61B, SENP5, SERPINB4, SERPINH1, SETD7, SF1, SF3B1, SFN, SGK3, SHC1, SHMT2, SHOC2,
SIN3A, SIN3B, SIRT1, SKI, SKIL, SLC1A5, SLC25A20, SLC25A5, SLC30A9, SLC3A2, SMAD2, SMAD3, SMAD4, SMARCA2, SMARCA4, SMARCB1, SMARCC2, SMARCD1, SMARCD3, SMARCE1, SMURF1, SMYD3, SNRPD1, SNW1, SOS1,
SOS2, SP1, SP2, SP3, SPAG1, SPCS2, SPOP, SPTAN1, SPTBN1, SRA1, SRC, SREBF1, SRPK1, SRPK2, SRRM1, SRRM2, SRSF1, SRSF2, SRSF3, SRSF5, SRSF6, SRSF7, SSB, SSR3, STAT3,
STAT5A, STAU1, STRN, STUB1, SUMO1, SUN1, SUPT16H, SVIL, SYNCRIP, SYNE1, TAB2, TADA3, TAF10, TAF1A, TAF1B, TAF2, TAGLN2, TAP1, TBL1XR1, TBL2, TBP, TCF20, TCF7L1, TCOF1, TDG,
TECR, TF, TFF1, TFRC, THEM6, THRA, THRAP3, THRB, TIMM44, TKT, TMED10, TMED2, TMOD3, TMX1, TNFRSF14, TNPO2, TOP1, TOP2A, TOP2B, TOR1AIP1, TP53, TPM1, TRAF6, TRAM1, TRAP1,
TRIM24, TRIM25, TRIM28, TRIM37, TRIM59, TRIP12, TRIP4, TRPV5, TRRAP, TSC2, TUBA1A, TUBA1B, TUBA1C, TUBA3C, TUBB, TUBB1, TUBB2A, TUBB3, TUBB4B, U2AF2, U2SURP, UBA3, UBAP2L, UBB, UBC,
UBE2I, UBE2L3, UBE3A, UBTF, UGDH, UIMC1, UNC45A, UPF1, USF1, UTP14A, UTP3, VAPA, VAPB, VAV3, VCL, VCP, VDAC1, VDAC3, VPS13D, VPS45, WDR1, WDR18, WDR36, WDR5, WDR5B,
WIPI1, XBP1, XPO1, XPO5, XRCC5, XRCC6, YBX1, YTHDF2, YWHAB, YWHAE, YWHAH, YWHAQ, YWHAZ, ZBTB16, ZBTB17, ZC3HAV1, ZNF366, ZNF398, ZNF512B, ZNFX1, ZNHIT3

Gene list: ESR1
